Set: Vaccinia virus Ankara 24.5k Kelch-like protein
Species: Homo sapiens
Database: Enrichr library Virus-Host PPI P-HIPSTer 2020
Set type: human proteins that interact, or are predicted to interact, with a virus or viral protein
Resource: http://phipster.org/

Genes (22):
APP, BAG3, CDK2, CTNNB1, CUL1, EP300, ESR1, GRB2, HSPA4, HSPA5, HSPA8, LGALS3BP, NPM1, PSMD1, SRC, STAT1, STAT3, UBC, UBD, VARS1, YWHAE, YWHAZ
